Organism: Canis lupus familiaris
Source: Gene Ontology annotations
Aspect: biological process
Evidence codes: IBA biological aspect of ancestor; IEA electronic annotation

Genes annotated directly (6):
- OPHN1 (oligophrenin 1): involved in, IBA; IEA
- PACSIN2 (protein kinase C and casein kinase substrate in neurons 2): involved in, IBA; IEA
- RAB14 (RAB14, member RAS oncogene family): involved in, IBA
- RAB4B (RAB4B, member RAS oncogene family): involved in, IBA
- SPHK1 (sphingosine kinase 1): involved in, IBA; IEA
- STON1 (stonin 1): involved in, IEA; IBA

Genes annotated directly: involved in, IEA (15):
ARAP1, ARFGAP1, BIN1, CD22, CDH13, HIP1R, LRP1, PACSIN1, PACSIN3, PTPN1, RIT2, RUFY1, SGSM3, STON2, SYT7

Further genes annotated to more specific terms (130):
SCAMP5 TREM2 VTN BICD1 NLGN1 MERTK WNT3A CCR7 FLOT1 TOR1A GREM1 A0A8I3PDV7 NEU3 APOA2 FCGR1A TAMALIN UNC119 NOC4L ANGPT1 MYO18A RAB31 ARC CLIP3 USH1G STAT3
CD63 COLEC10 ANKRD13B SYK COLEC11 LOC119868972 MAGI2 C3 RAB27A SMAP1 TGM2 RABEP1 SMPD1 ARPC3 APOA1 B2M NECAB2 RNF216 APOE ANXA2 CALR CLN3 ARRB2 IQSEC2 DYSF
LRPAP1 VPS28 PTPRC APPL1 DKK1 IL2RB SFTPD CCDC32 FCER1G ANKFY1 LOC100687983 IL15 ALOX15 SNCA A0A8I3S0A6 IQSEC3 C2 A0A8I3PWS3 A0A8I3P6W8 NCDN SERPINE1 ATAD1 ITGAV VEGFA CD47
SFRP4 HMGB1 LOC609523 CLU LRSAM1 HIP1 PRKACA PICK1 PPT1 LETMD1 LRRK2 FPR2 SIRPA TBC1D5 APOC2 SYT11 DAB2 LOC485809 VAC14 CAMK1D FGR WDR54 TULP1 FCGR2B RUBCN
CBL TFR2 ANKRD13A LGALS3 PYCARD NTF3 ANKRD13D GAS6 NR1H2 DGKQ APPL2 HCK PRKN CAV1 PLCG2 AAK1 A0A8I3S7N3 LDLRAP1 A0A8I3S5W6 PROM2 IL2RG CDC42 DRD4 DOCK2 PLSCR1
BMP2K LMAN2 AHSG F2RL1 EGF

GO term: regulation of endocytosis
Any process that modulates the frequency, rate or extent of endocytosis.
Identifier: GO:0030100
Parent terms: is a regulation of transport; is a regulation of cellular component organization
Regulates: regulates endocytosis
Child terms with annotated genes: negative regulation of endocytosis (23); positive regulation of endocytosis (85); regulation of receptor-mediated endocytosis (56); regulation of pinocytosis (9); regulation of phagocytosis (55); regulation of synaptic vesicle endocytosis (7); regulation of ubiquitin-dependent endocytosis (1); regulation of caveolin-mediated endocytosis (3)
